aplasia/hypoplasia of the extremities
Homo sapiens, Harmonizome dataset HPO Gene-Disease Associations

Absence (due to failure to form) or underdevelopment of the extremities. (Human Phenotype Ontology, HP_0009815)

Link: http://compbio.charite.de/hpoweb/showterm?id=HP:0009815
Set type: phenotype
Association: gene-phenotype associations by mapping disease genes to disease phenotypes
Measurement: association by data aggregation

Genes (366):
IFT43, BHLHA9, SHH, BRCA2, CLCN7, FANCB, ESCO2, DOCK6, ADAMTS10, IDH1, IFT140, PCYT1A, RPS19, TFAP2A, MMP9, COL11A1, ORC4, CTNND2, MECP2, B2M, PITX1, CHRNA1, SETBP1, SEM1, NTNG1,
ASXL1, SIL1, SF3B4, ADAMTS2, FOXG1, MPST, COG1, BBS9, MYCN, EZH2, COL3A1, LMBR1, CDKL5, ROR2, BBS7, SLC35D1, TNNI2, TRIP11, CHSY1, CD96, FGF10, B3GLCT, EOGT, SIX6, FGD1,
GATA1, FREM2, COL2A1, MGP, FBXL4, ORC6, ACAN, IKBKG, RBM8A, MBD5, NIPBL, FIG4, BMPR1B, FANCI, GJA1, SALL1, BBS10, PHGDH, CCDC8, CRLF1, FLNB, LETM1, EIF4A3, TRAPPC2, GPC3,
ZMPSTE24, TBX15, IFT172, XYLT1, ARID1B, PSAT1, SEMA5A, RIPK4, CTC1, GNAS, RPL26, GRIP1, MKS1, ZIC3, DOLK, GLUL, IFT27, FLNA, CDKN1C, ARL6, SMARCA2, AMER1, PTEN, CDC6, ATP7A,
BRIP1, SERPINH1, HOXD13, TGFB1, KMT2A, NOG, HHAT, ACVR1, IHH, PHYH, ARID1A, TRPV4, FKBP10, TRIM32, TTC8, MIR17HG, CHN1, HSPG2, NGLY1, RAB23, WDPCP, NSDHL, RAB33B, NSD2, HDAC4,
PIGL, RPS6KA3, KIF7, RNU4ATAC, FANCG, CRKL, ARHGAP31, EXT2, HOXA13, BMP4, BBS5, WRN, SLX4, NELFA, DPM1, CHST3, WDR35, SLCO5A1, BPNT2, GNPAT, PIGT, GHR, NOTCH1, SOX9, FAM20C,
EVC, WNT10B, PORCN, FANCA, BBS1, COL9A3, DHCR24, TBX22, FANCE, SULF1, COL11A2, CUL7, KDM5C, TBC1D24, SMARCA4, ANTXR2, IDH2, HBA2, RB1, SMC1A, ACTB, COMP, LMNA, JAG1, TCTN3,
PRDM16, TP63, KCNJ2, GSC, TBX4, ZBTB20, DYNC2I2, SLC39A13, DHCR7, GPC4, CHRND, ABCC9, PRKAR1A, SKI, BBS2, TBX5, NOTCH2, SHOX, CHRNG, MMP13, KCNAB2, GNPTAB, DYNC2H1, KIFBP, SNRPN,
RBM10, GABRD, VPS13B, SLCO2A1, GDF5, DLX5, BMP2, SEMA3E, ALOX12B, LTBP2, SALL4, LIFR, SUFU, IFT80, SCARF2, PAPSS2, BCOR, RMRP, TTC21B, FAT4, OFD1, MATN3, KDM6A, HYLS1, SPART,
COL9A1, FGFR2, RBBP8, RAI1, PTHLH, HPGD, FGFR1, FGFR3, CCNQ, MYH3, EFNB1, GGCX, FBXW4, KMT2D, FANCD2, ATR, FANCC, PTCH2, GPX4, FANCL, CDT1, OBSL1, PIGV, INPPL1, PEX7,
STAMBP, TBX3, TBX2, PDE4D, SMARCB1, ARSL, EIF2AK3, B3GALT6, SMAD4, LIG4, CHUK, FBN1, NSUN2, PTCH1, BBS12, WDR81, AGPS, KIF22, UBE2A, FRAS1, PALB2, TWIST1, EDA, PCNT, GPC6,
IDUA, SMOC1, RBPJ, RECQL4, MKKS, EXT1, LBR, CHD7, TNNT3, CUL4B, C12orf57, WNT5A, BTRC, TBCE, ACP5, ABCA12, EDA2R, MAGEL2, POC1A, CCBE1, GNAS-AS1, CILK1, HESX1, ERCC4, LMX1B,
NEK1, WDR19, COL9A2, SNIP1, RUNX2, MIPOL1, MASP1, SLC26A2, DYNC1H1, PTH1R, NFIX, DCHS1, TPM2, CANT1, COL10A1, TRPS1, CEP290, H19, RAB3GAP2, WNT3, BBS4, ALPL, SOX11, SMC3, PHF6,
ORC1, EBP, IRX5, DDR2, DHODH, NBAS, ZDHHC15, FMR1, ADAMTSL2, LRP4, KAT6B, NPR2, WNT7A, HDAC6, CTSK, STX16, SMARCE1, HBA1, FANCM, DLX3, FANCF, MEGF8, DYNC2I1, BCR, DYM,
CRTAP, RAD51C, NDN, KCNJ8, IFT122, ADNP, ZBTB16, GLI3, RAD21, EVC2, PUF60, LZTFL1, MAPK1, FAM111A, HDAC8, P3H1
